Disease: nephrotic syndrome type 6
Species: Rattus norvegicus
Database: Rat Genome Database disease ontology annotations
Description: A familial nephrotic syndrome that has material basis in homozygous mutation in the PTPRO gene on chromosome 12p12.
Identifier: DOID:0080384
Synonyms: NPHS6; PTPRO-RELATED CONDITION
Parent terms: is a autosomal recessive disease; is a familial nephrotic syndrome
Evidence codes: ISO sequence orthology

Genes annotated directly (1):
- Ptpro (protein tyrosine phosphatase, receptor type, O): ISO from OMIM; ISO from ClinVar PMID:25741868
